GO term: positive regulation of protein processing in phagocytic vesicle
Species: Canis lupus familiaris
Database: Gene Ontology annotations
Description: Any process that activates or increases the frequency, rate or extent of protein processing in phagocytic vesicle.
Identifier: GO:1903923
Synonyms: positive regulation of protein maturation by peptide bond cleavage in phagocytic vesicle; positive regulation of protein maturation by peptide bond cleavage in phagosome; positive regulation of protein maturation by peptide bond hydrolysis in phagocytic vesicle; positive regulation of protein maturation by peptide bond hydrolysis in phagosome; positive regulation of protein processing in phagosome; up regulation of protein maturation by peptide bond cleavage in phagocytic vesicle
Parent terms: is a positive regulation of protein processing; is a regulation of protein processing in phagocytic vesicle
Regulates: positively regulates protein processing in phagocytic vesicle
Aspect: biological process
Evidence codes: IEA electronic annotation; ISS sequence or structural similarity

Genes annotated directly (1):
- MYH9 (myosin heavy chain 9): involved in, IEA; ISS (has input collagen type I trimer)
